Compound: WAY-236238
Species: Homo sapiens
Database: Probes & Drugs

Targets (5):
- FTL (ferritin light chain): biochemical pActivity 4.3
- TGR: biochemical pActivity 4.4
- SMN1 (survival of motor neuron 1, telomeric): biochemical pActivity 7.85
- POLB (DNA polymerase beta): biochemical pActivity 4.05
- ALDH1A1 (aldehyde dehydrogenase 1 family member A1): biochemical pActivity 4.4
